Structure: larval metathoracic A-subperineurial glial cell
Species: Drosophila melanogaster
Database: Alliance of Genome Resources curated wild-type expression
Description: Any larval A-subperineurial glial cell (FBbt:00001259) that is part of some larval metathoracic neuromere (FBbt:00111032).
Identifier: FBbt:00001266
Synonyms: A-subperineurial glial cell of thoracic segment 3
Parent terms: is a larval thoracic A-subperineurial glial cell; part of larval metathoracic neuromere

Genes expressed here (1):
- gcm (glial cells missing): (second instar larval stage, in situ reporter) PMID:17654713; (first instar larval stage, in situ reporter) PMID:17654713; 1 more
